# GOBP_REGULATION_OF_RESPONSE_TO_WOUNDING

Organism: Homo sapiens
Source: MSigDB 2026.2.Hs, GO biological process

regulation of response to wounding

Members (165):
RGMA, MIR200B, FGG, CLDN1, F12, FIGNL2, INPP5F, CASK, TMX1, TNFAIP3, PDGFA, DSC2, CLASP1, CLASP2, ENPP4, APOH, EMILIN2, KLKB1, KNG1, PLG, HMGB1, ITGB1, SERPINE2, F11, SCARF1,
VTN, EMILIN1, ADRA2A, SERPINC1, GIT1, USF1, XBP1, SPP1, FAP, ARFGEF1, TFPI, REG3A, SH2B3, F2R, OPN5, FGF2, FGA, ANXA1, CNTF, TSPAN8, KREMEN1, PTPN6, HRG, RREB1, EPHA4,
MTOR, PRKCD, MIR15B, DUOX2, DUOX1, ANO6, SERPINE1, PROC, HRAS, CCN4, WNT4, ALOX5, ST3GAL4, MYLK, TNF, MIR1298, MYOZ1, SIGLEC10, ACTG1, HPSE, MIR431, C1QTNF1, CAV1, DSG2, FERMT2,
HTN3, CLDN3, EXTL3, VEGFB, IL33, SMOC2, THBD, PTEN, MIR451A, CEACAM1, ADTRP, F3, SRSF6, FERMT1, NOS3, INSL3, PTN, TNFRSF12A, PLAU, RTN4RL1, MMRN1, PUM2, REG3G, MIR34A, SERPINB2,
CRK, HBEGF, AJAP1, GRN, PDGFRA, MIR221, MDK, CD9, FGB, VIL1, HTN1, SMAD3, PDGFB, PRKCE, OCLN, CERS2, PHLDB2, PLAT, ABHD17A, CD24, GP1BA, PTK2, RTCA, PLAUR, F2RL1,
SERPINF2, TBXA2R, PRKG1, CPB2, PF4, THBS1, ADAMTS18, MIR29A, RTN4R, CADM4, APCS, KIAA0319, DDR2, CD36, PRDX2, SLC12A2, FOXC2, FOXA2, EDN1, CLDN4, CLEC7A, MIR222, KRT1, ALOX12, NFE2L2,
PTPRS, KANK1, CD109, EPPK1, TMEM97, EPHB2, MIR21, IL10, F2, DMTN, IL17A, STK24, F7, APOE, STAT3

Exact source: GO:1903034
